# NONHSAG015898

Organism: Homo sapiens
Source: miEAA, NPInter precursor

microRNAs (2):
hsa-mir-194-2, hsa-mir-148b
